# phosphatidylinositol acyl-chain remodeling

Organism: Bos taurus
Source: Gene Ontology annotations
Aspect: biological process
Evidence codes: ISS sequence or structural similarity

Remodeling the acyl chains of phosphatidylinositol, through sequential deacylation and re-acylation reactions, to generate phosphatidylinositol containing different types of fatty acid acyl chains.

Genes annotated directly (1):
- MBOAT7 (membrane bound O-acyltransferase domain containing 7): involved in, ISS

Identifier: GO:0036149
Synonyms: phosphatidylinositol acyl-chain remodelling
Parent terms: is a phosphatidylinositol metabolic process
